GO term: xanthophyll catabolic process
Species: Bos taurus
Database: Gene Ontology annotations
Description: The chemical reactions and pathways resulting in the breakdown of xanthophylls, oxygen-containing carotenoids.
Identifier: GO:0016124
Synonyms: xanthophyll breakdown; xanthophyll catabolism; xanthophyll degradation
Parent terms: is a carotenoid catabolic process; is a xanthophyll metabolic process
Aspect: biological process
Evidence codes: IEA electronic annotation

Genes annotated directly (1):
- BCO2 (beta-carotene oxygenase 2): involved in, IEA
